# lactoylglutathione lyase activity

Organism: Danio rerio
Source: Gene Ontology annotations
Aspect: molecular function
Evidence codes: IEA electronic annotation

Catalysis of the reaction: (R)-S-lactoylglutathione = glutathione + methylglyoxal.

Genes annotated directly (1):
- hpda (4-hydroxyphenylpyruvate dioxygenase a): enables, IEA

Identifier: GO:0004462
Parent terms: is a carbon-sulfur lyase activity
